Organism: Escherichia coli K-12
Source: Gene Ontology annotations
Aspect: biological process
Evidence codes: IMP mutant phenotype; TAS traceable author statement

Genes annotated directly (2):
- lipB (lipoyl(octanoyl) transferase): acts upstream of or within, IMP PMID:11072067
- phoU (negative regulator of the pho regulon): involved in, TAS PMID:18248418; IMP PMID:6090402; IMP PMID:6310121

Further genes annotated to more specific terms (53):
accD chpB csrA dcm EF-P ettA hfq hicA higB hpf ibpA ilvL mazF mgtL mqsR nudC pcnB pnp pyrL raiA rapA ratA relE rhoL rmf
rnb rne rnlA rnr rnt rplA rplD rplJ rplM rplT rplY rpmE rppH rpsA rpsD rpsG rraB rsfS speFL srmB thiC thrL thrS tnaC yafO
yafQ yhaV yoeB

GO term: negative regulation of gene expression
Any process that decreases the frequency, rate or extent of gene expression. Gene expression is the process in which a gene's coding sequence is converted into a mature gene product (protein or RNA).
Identifier: GO:0010629
Parent terms: is a regulation of gene expression; is a negative regulation of macromolecule biosynthetic process
Regulates: negatively regulates gene expression
Child terms with annotated genes: mRNA catabolic process (17); post-transcriptional gene silencing (2); negative regulation of translation (27); regulatory ncRNA-mediated gene silencing (2); transcriptional attenuation (9); negative regulation of gene expression, epigenetic (2); mRNA destabilization (3)
